# thiosulfate-cyanide sulfurtransferase activity

Organism: Bos taurus
Source: Gene Ontology annotations
Aspect: molecular function
Evidence codes: IBA biological aspect of ancestor; IDA direct assay; IEA electronic annotation

Catalysis of the reaction: thiosulfate + hydrogen cyanide = thiocyanate + sulfite + 2 H+.

Genes annotated directly (4):
- TST (thiosulfate sulfurtransferase): enables, IDA PMID:711738; IEA
- A0A3Q1LY50: enables, IEA
- MOCS3 (molybdenum cofactor synthesis 3): enables, IBA
- MPST (mercaptopyruvate sulfurtransferase): enables, IEA

Identifier: GO:0004792
Parent terms: is a sulfurtransferase activity
